Organism: Homo sapiens
Source: GeneSigDB
Tissue: Skin
Study organism: Human
Platform: affy_U133A
Source paper: PMID 15744745, Table2a1

Genes (91):
- ADM (adrenomedullin)
- ANG (angiogenin)
- ANGPTL4 (angiopoietin like 4)
- ANKRD36B (ankyrin repeat domain 36B)
- ANXA10 (annexin A10)
- ATF3 (activating transcription factor 3)
- ATP2C2 (ATPase secretory pathway Ca2+ transporting 2)
- BHLHE40 (basic helix-loop-helix family member e40)
- BNIP3 (BCL2 interacting protein 3)
- BNIP3L (BCL2 interacting protein 3 like)
- BTG1 (BTG anti-proliferation factor 1)
- CA9 (carbonic anhydrase 9)
- CCL20 (C-C motif chemokine ligand 20)
- CDCP1 (CUB domain containing protein 1)
- CLEC2B (C-type lectin domain family 2 member B)
- CXCL1 (C-X-C motif chemokine ligand 1)
- CXCL2 (C-X-C motif chemokine ligand 2)
- CXCL3 (C-X-C motif chemokine ligand 3)
- CXCL8 (C-X-C motif chemokine ligand 8)
- DDIT4 (DNA damage inducible transcript 4)
- DEPP1 (DEPP autophagy regulator 1)
- DPYSL4 (dihydropyrimidinase like 4)
- DUSP1 (dual specificity phosphatase 1)
- DUSP6 (dual specificity phosphatase 6)
- EFNA1 (ephrin A1)
- ENO2 (enolase 2)
- ETS2 (ETS proto-oncogene 2, transcription factor)
- F11R (F11 receptor)
- FAM162A (family with sequence similarity 162 member A)
- FOSL1 (FOS like 1, AP-1 transcription factor subunit)
- G0S2 (G0/G1 switch 2)
- GDF15 (growth differentiation factor 15)
- GJA1 (gap junction protein alpha 1)
- GOLGA8A (golgin A8 family member A)
- HAS2 (hyaluronan synthase 2)
- HILPDA (hypoxia inducible lipid droplet associated)
- HSPA6 (heat shock protein family A (Hsp70) member 6)
- ICAM1 (intercellular adhesion molecule 1)
- IER3 (immediate early response 3)
- IFI27 (interferon alpha inducible protein 27)
- IFI44L (interferon induced protein 44 like)
- IGFBP3 (insulin like growth factor binding protein 3)
- IL1B (interleukin 1 beta)
- IL1RAP (interleukin 1 receptor accessory protein)
- INSIG2 (insulin induced gene 2)
- IRF7 (interferon regulatory factor 7)
- ISG20 (interferon stimulated exonuclease gene 20)
- ITGA2 (integrin subunit alpha 2)
- ITPR1 (inositol 1,4,5-trisphosphate receptor type 1)
- JUN (Jun proto-oncogene, AP-1 transcription factor subunit)
- LAMA4 (laminin subunit alpha 4)
- LAMB3 (laminin subunit beta 3)
- LIF (LIF interleukin 6 family cytokine)
- LOX (lysyl oxidase)
- MSH3 (mutS homolog 3)
- MT1H (metallothionein 1H)
- MUC1 (mucin 1, cell surface associated)
- MXI1 (MAX interactor 1, dimerization protein)
- NAMPT (nicotinamide phosphoribosyltransferase)
- NDRG1 (N-myc downstream regulated 1)
- NFIL3 (nuclear factor, interleukin 3 regulated)
- NFKBIA (NFKB inhibitor alpha)
- NT5E (5'-nucleotidase ecto)
- OR12D2 (olfactory receptor family 12 subfamily D member 2)
- PDK1 (pyruvate dehydrogenase kinase 1)
- PHLDA1 (pleckstrin homology like domain family A member 1)
- PLA2G4A (phospholipase A2 group IVA)
- PLIN2 (perilipin 2)
- PPP1R15A (protein phosphatase 1 regulatory subunit 15A)
- PPP1R3C (protein phosphatase 1 regulatory subunit 3C)
- RELB (RELB proto-oncogene, NF-kB subunit)
- SAT1 (spermidine/spermine N1-acetyltransferase 1)
- SERPINA3 (serpin family A member 3)
- SERPINB4 (serpin family B member 4)
- SERPINE1 (serpin family E member 1)
- SLC2A14 (solute carrier family 2 member 14)
- SLC2A3 (solute carrier family 2 member 3)
- SLCO4A1 (solute carrier organic anion transporter family member 4A1)
- SOD2 (superoxide dismutase 2)
- SPAG4 (sperm associated antigen 4)
- STC1 (stanniocalcin 1)
- STC2 (stanniocalcin 2)
- TBC1D3F (TBC1 domain family member 3F)
- TFPI2 (tissue factor pathway inhibitor 2)
- TMEM158 (transmembrane protein 158)
- TMEM184B (transmembrane protein 184B)
- TMEM45A (transmembrane protein 45A)
- TNFAIP3 (TNF alpha induced protein 3)
- TNIP1 (TNFAIP3 interacting protein 1)
- TPBG (trophoblast glycoprotein)
- UPK1A (uroplakin 1A)

Signature: Skin_Ghosh05_107genes
TABLE 2. Modulation of gene expression in NA8 cells cultured in MCTS  as compared to standard monolayers; Genes upregulated in MCTS as compared to monolayer NA8 cells NA8 cells were cultured in MCTS (3D) or in 2D monolayers for 3 days. Total cellular RNA was reverse transcribed  labeled  and hybridized to oligonucleotide chips. Only genes displaying a greater than or equal to threefold up- or downregulation (fold change) in either culture conditions are reported. Statistical significance (P<0.05) refers to data obtained from duplicate readings of two distinct hybridization assays.
